Bluetongue virus (serotype 1 / isolate Australia): curated Gene Ontology annotations
Source: UniProt-GOA
Evidence codes: ISS sequence or structural similarity

host cell Golgi apparatus (cellular component, GO:0044177)
- Segment-10 (Non-structural protein P8): located in, ISS

host cell plasma membrane (cellular component, GO:0020002)
- Segment-10: located in, ISS
